Relations of Homo sapiens NR1H2 in curated interaction databases, through Pathway Commons

NR1H2 interacts with ABCA1 (IntAct/BioGRID) [PMID 20951680, 23931754, 25838426]; ABCA12 (IntAct) [PMID 23931754]; ACVRL1 (BioGRID) [PMID 12393874]; BAG6 (BioGRID) [PMID 21900206]; CAMK2G (IntAct/DIP) [PMID 21331046]; CDKN1A (IntAct/BioGRID) [PMID 21988832]; CHD3 (IntAct/BioGRID) [PMID 21900206]; CIDEA (IntAct) [PMID 21315073]; COL4A5 (IntAct/BioGRID) [PMID 21900206]; CORO2A (IntAct/DIP/BioGRID) [PMID 21331046]; CRELD2 (IntAct) [PMID 21900206]; CSAD (IntAct/BioGRID) [PMID 21900206]; CUL3 (BioGRID) [PMID 35563538]; DDX39A (BioGRID) [PMID 32393512]; DMWD (IntAct) [PMID 32814053]; DNMT3L (BioGRID) [PMID 24952347]; DUSP12 (IntAct/BioGRID) [PMID 21900206]; ERG28 (IntAct/BioGRID) [PMID 21900206]; FAF1 (IntAct/BioGRID) [PMID 21900206]; FGFR3 (IntAct) [PMID 32814053]; FOXO3 (BIND/BioGRID/HPRD) [PMID 15604093]; GSN (IntAct) [PMID 32814053]; HDAC4 (BioGRID) [PMID 17218271]; HK1 (IntAct) [PMID 26120082]; HMGXB4 (IntAct/BioGRID) [PMID 21900206].
NR1H2 interacts with ING3 (BIND/BioGRID/HPRD) [PMID 15604093]; KDM1A (IntAct/BioGRID) [PMID 23455924]; LAMC3 (IntAct/BioGRID) [PMID 21988832]; LAMTOR5 (BioGRID) [PMID 30692632]; MDFI (IntAct/BioGRID/HPRD) [PMID 16189514, 19060904, 25416956, 32296183]; MED1 (BIND/IntAct/BioGRID/HPRD) [PMID 15604093, 26120082]; MEN1 (IntAct) [PMID 25962847]; MPP1 (IntAct/BioGRID) [PMID 21900206]; NCOA1 (BIND/BioGRID) [PMID 15604093]; NCOA2 (IntAct/DIP) [PMID 24561505]; NCOA3 (BIND/BioGRID/HPRD) [PMID 15604093]; NCOA6 (BIND/BioGRID/HPRD) [PMID 11158331, 12724417, 15604093]; NCOR1 (BIND/IntAct/BioGRID/HPRD) [PMID 12663743, 15604093, 26120082]; NCOR2 (BIND/BioGRID) [PMID 15604093, 16219912]; NPM1 (BioGRID) [PMID 15604093]; NPY (IntAct/BioGRID) [PMID 15604093, 21988832, 32296183]; NR0B2 (BioGRID) [PMID 12198243, 27485016]; NRIP1 (BIND/BioGRID) [PMID 15604093]; PCDH17 (BioGRID) [PMID 15604093]; PDCD4 (BioGRID) [PMID 22939629]; PFKFB1 (IntAct) [PMID 26120082]; PIAS1 (BioGRID) [PMID 22969086, 27485016]; PML (BioGRID) [PMID 15604093]; PPARA (IntAct/BioGRID) [PMID 15722453]; PPARD (IntAct/BioGRID) [PMID 15722453].
NR1H2 interacts with PPARG (IntAct/BioGRID) [PMID 15722453]; PPARGC1B (BioGRID) [PMID 22969086]; PRKCA (BioGRID) [PMID 18372238]; RARA (BIND/BioGRID/HPRD) [PMID 15604093]; RHOU (BioGRID) [PMID 26598620]; RMI1 (IntAct/BioGRID) [PMID 21900206]; ROBO2 (IntAct/BioGRID) [PMID 21900206]; RXRA (BIND/IntAct/DIP/BioGRID/HPRD) [PMID 7760852, 15604093, 15722453, 20211142, 24561505]; RXRB (BIND/IntAct/BioGRID/HPRD) [PMID 10187832, 15604093, 20211142, 32296183]; RXRG (BIND/IntAct/BioGRID/HPRD) [PMID 15604093, 20211142, 21900206, 25416956, 25910212, 28514442 and 3 more]; SCG5 (BioGRID) [PMID 15604093]; SENP3 (IntAct/DIP/BioGRID) [PMID 21331046]; SIRT1 (BioGRID/HPRD) [PMID 17936707]; SMARCA4 (BioGRID) [PMID 15774904]; SMPD1 (IntAct/BioGRID) [PMID 21900206]; SORBS2 (IntAct/BioGRID) [PMID 21900206]; SPRED1 (IntAct) [PMID 32814053]; SPRY2 (IntAct/BioGRID) [PMID 21900206]; STAT1 (BioGRID) [PMID 27485016]; SUV39H1 (IntAct/BioGRID) [PMID 23455924]; TMEM161A (BIND/BioGRID/HPRD) [PMID 15604093]; TTC3 (IntAct) [PMID 35914814]; UBE2D1 (IntAct/BioGRID) [PMID 21900206]; UBE2I (BIND/BioGRID/HPRD) [PMID 15604093]; UBE2O (BioGRID) [PMID 36273042].
NR1H2 interacts with UBQLN1 (IntAct) [PMID 32814053]; USP7 (BioGRID) [PMID 22939629]; VDR (BIND/BioGRID/HPRD) [PMID 15604093]; VIM (IntAct/BioGRID) [PMID 21900206]; YY1 (IntAct/BioGRID) [PMID 21988832]; ZXDC (BioGRID/HPRD) [PMID 15604093].
NR1H2 is in a complex with RXRA (IntAct) [PMID 14681455, 16107141, 18800767, 25271621]; RXRB (IntAct) [PMID 14681455, 25271621, 27011007].